Organism: Homo sapiens
Source: Human Phenotype Ontology gene annotations

Genes with this phenotype in their diseases (1):
- ITGB2 (integrin subunit beta 2): leukocyte adhesion deficiency 1 (OMIM:116920)

Further genes annotated to more specific terms (36):
- C5 (complement C5)
- C6 (complement C6)
- C7 (complement C7)
- C8B (complement C8 beta chain)
- CEACAM3 (CEA cell adhesion molecule 3)
- CEACAM6 (CEA cell adhesion molecule 6)
- CFB (complement factor B)
- CFI (complement factor I)
- CFTR (CF transmembrane conductance regulator)
- CLCA4 (chloride channel accessory 4)
- CYBA (cytochrome b-245 alpha chain)
- CYBB (cytochrome b-245 beta chain)
- DCTN4 (dynactin subunit 4)
- EDNRA (endothelin receptor type A)
- GCLC (glutamate-cysteine ligase catalytic subunit)
- GSTM3 (glutathione S-transferase mu 3)
- HFE (homeostatic iron regulator)
- HMOX1 (heme oxygenase 1)
- IL12RB1 (interleukin 12 receptor subunit beta 1)
- IL2RG (interleukin 2 receptor subunit gamma)
- KCNN4 (potassium calcium-activated channel subfamily N member 4)
- MBL2 (mannose binding lectin 2)
- MIF (macrophage migration inhibitory factor)
- NCF1 (neutrophil cytosolic factor 1)
- NCF2 (neutrophil cytosolic factor 2)
- RPGR (retinitis pigmentosa GTPase regulator)
- SCNN1A (sodium channel epithelial 1 subunit alpha)
- SCNN1B (sodium channel epithelial 1 subunit beta)
- SCNN1G (sodium channel epithelial 1 subunit gamma)
- SERPINA1 (serpin family A member 1)
- SLC11A1 (solute carrier family 11 member 1)
- SLC26A9 (solute carrier family 26 member 9)
- SLC6A14 (solute carrier family 6 member 14)
- SLC9A3 (solute carrier family 9 member A3)
- STX1A (syntaxin 1A)
- TGFB1 (transforming growth factor beta 1)

Phenotype: Recurrent gram-negative bacterial infections
Increased susceptibility to infection by gram-negative bacteria, as manifested by a medical history of repeated or frequent infections by these agents.
Identifier: HP:0005420
Parent terms: is a Recurrent bacterial infections
Child terms with annotated genes: Recurrent Escherichia coli infection (4); Recurrent Serratia infection (4); Recurrent Klebsiella infection (6); Recurrent Burkholderia cepacia infection (23); Recurrent Haemophilus influenzae infection (25); Recurrent Neisserial infections (7)
